# translation at postsynapse

Organism: Homo sapiens
Source: SynGO expert annotations, shown on human orthologs

Genes annotated directly (52):
- RPLP0 (ribosomal protein lateral stalk subunit P0): PMID 14532281
- RPL8 (ribosomal protein L8): PMID 16452087
- RPS15A (ribosomal protein S15a): PMID 25211037
- RPL27A (ribosomal protein L27a): PMID 25211037
- RPL6 (ribosomal protein L6): PMID 16635246
- RPL4 (ribosomal protein L4): PMID 16452087
- RPL37 (ribosomal protein L37): PMID 16452087
- RPL11 (ribosomal protein L11): PMID 15020595
- RPL13A (ribosomal protein L13a): PMID 25211037
- RPLP2 (ribosomal protein lateral stalk subunit P2): PMID 16452087
- RPS26 (ribosomal protein S26): PMID 25211037
- RPL12 (ribosomal protein L12): PMID 25211037
- RPS12 (ribosomal protein S12): PMID 25211037
- RPL35A (ribosomal protein L35a): PMID 25211037
- RPS13 (ribosomal protein S13): PMID 15020595
- RPL22 (ribosomal protein L22): PMID 25211037
- RPL14 (ribosomal protein L14): PMID 25211037
- RPL24 (ribosomal protein L24): PMID 16452087
- RPL15 (ribosomal protein L15): PMID 25211037
- RPL23 (ribosomal protein L23): PMID 25211037
- RPL36 (ribosomal protein L36): PMID 16452087
- UBA52 (ubiquitin A-52 residue ribosomal protein fusion product 1): PMID 16452087
- RPS14 (ribosomal protein S14): PMID 25211037
- EEF2 (eukaryotic translation elongation factor 2): (Cultured neurons, Antibody, Confocal, Western blot) PMID 20427644
- RPL32 (ribosomal protein L32): PMID 25211037
- RPL7 (ribosomal protein L7): PMID 16452087
- RPL13 (ribosomal protein L13): PMID 25211037
- RPL10 (ribosomal protein L10): PMID 16452087
- RPL18 (ribosomal protein L18): PMID 15020595
- RPS27 (ribosomal protein S27): (Intact tissue, none of the above, Mass-spectrometry, Biochemical fractionation) PMID 23071613
- RPL38 (ribosomal protein L38): PMID 16452087
- RPL26 (ribosomal protein L26): PMID 25211037
- RPL36A (ribosomal protein L36a): PMID 25211037
- RPS5 (ribosomal protein S5): PMID 25211037
- RPS11 (ribosomal protein S11): PMID 25211037
- RPL37A (ribosomal protein L37a): PMID 25211037
- RPL10A (ribosomal protein L10a): PMID 16452087
- RPS16 (ribosomal protein S16): PMID 25211037
- RPS28 (ribosomal protein S28): PMID 25211037
- RPL9 (ribosomal protein L9): PMID 16452087
- RPL23A (ribosomal protein L23a): PMID 25211037
- RPL17 (ribosomal protein L17): PMID 25211037
- RPL29 (ribosomal protein L29): PMID 16452087
- RPL27 (ribosomal protein L27): PMID 25211037
- RPL34 (ribosomal protein L34): PMID 25211037
- RPS24 (ribosomal protein S24): PMID 25211037
- RPL5 (ribosomal protein L5): PMID 16635246
- RPL35 (ribosomal protein L35): PMID 25211037
- RPS10 (ribosomal protein S10): PMID 25211037
- RPL7A (ribosomal protein L7a): PMID 16452087
- RPS27A (ribosomal protein S27a): PMID 25211037
- RPL28 (ribosomal protein L28): PMID 25211037

Further genes annotated to more specific terms (4):
- EEF2K (eukaryotic elongation factor 2 kinase)
- ELAVL4 (ELAV like RNA binding protein 4)
- NGDN (neuroguidin)
- TENT2 (terminal nucleotidyltransferase 2)

Identifier: GO:0140242
Parent terms: under translation at synapse
Child terms with annotated genes: regulation of translation at postsynapse (4)
